Organism: Homo sapiens
Source: miEAA, miRPathDB GO Molecular function mature

microRNAs (9):
hsa-miR-1257, hsa-miR-3173-3p, hsa-miR-367-3p, hsa-miR-96-5p, hsa-miR-92a-3p, hsa-miR-6891-5p, hsa-miR-6165, hsa-miR-363-3p, hsa-miR-7844-5p

microRNA set: eukaryotic initiation factor 4E binding
